GO0006108 malate metabolic process
Mus musculus, miEAA, miRWalk GO mature

microRNAs (3):
mmu-miR-23b-3p, mmu-miR-24-3p, mmu-miR-743a-3p
